prostaglandin E2 9-reductase activity
Mus musculus, Gene Ontology annotations

Catalysis of the reaction: (5Z,13E)-(15S)-9-alpha,11-alpha,15-trihydroxyprosta-5,13-dienoate + NADP+ = (5Z,13E)-(15S)-11-alpha,15-dihydroxy-9-oxoprosta-5,13-dienoate + NADPH.

Identifier: GO:0050221
Parent terms: is a oxidoreductase activity, acting on the CH-OH group of donors, NAD or NADP as acceptor
Aspect: molecular function
Evidence codes: IEA electronic annotation; ISO sequence orthology; ISS sequence or structural similarity

Genes annotated directly (2):
- Cbr1 (carbonyl reductase 1): enables, IEA; ISS; ISO
- Cbr1b (carbonyl reductase 1B): enables, ISO
